Organism: Homo sapiens
Source: miEAA, NPInter mature

microRNAs (1):
hsa-miR-106a-3p

microRNA set: RP11-379F12.7
